Organism: Homo sapiens
Source: Human Protein Atlas

Genes (278):
- ADIRF: (immune cell enhanced, 1.9 nTPM)
- AL161785.2: (immune cell enhanced, 2.1 nTPM)
- ANXA2R: (group enriched, 72.3 nTPM)
- APBA2: (immune cell enhanced, 5.0 nTPM)
- APOBEC3H: (group enriched, 8.9 nTPM)
- ARHGEF4: (immune cell enhanced, 1.4 nTPM)
- BCL11B: (group enriched, 3.1 nTPM)
- BEX5: (group enriched, 10.1 nTPM)
- BIN1: (group enriched, 171.5 nTPM)
- C1orf21: (group enriched, 1.8 nTPM)
- C20orf204 (chromosome 20 open reading frame 204): (group enriched, 4.8 nTPM)
- CA6: (group enriched, 16.6 nTPM)
- CAMK4: (group enriched, 18.5 nTPM)
- CCDC57: (group enriched, 7.1 nTPM)
- CD160: (group enriched, 83.2 nTPM)
- CD2: (group enriched, 487.5 nTPM)
- CD226: (group enriched, 17.4 nTPM)
- CD247: (group enriched, 184.5 nTPM)
- CD248: (immune cell enriched, 21.9 nTPM)
- CD3D: (group enriched, 1320.2 nTPM)
- CD3E: (group enriched, 502.8 nTPM)
- CD3G: (group enriched, 241.8 nTPM)
- CD6: (group enriched, 25.2 nTPM)
- CD8A: (group enriched, 461.5 nTPM)
- CD8B: (group enriched, 1058.1 nTPM)
- CD8B2 (CD8B family member 2): (group enriched, 30.8 nTPM)
- CD96 (CD96 molecule): (group enriched, 81.9 nTPM)
- CEP70: (group enriched, 4.0 nTPM)
- CFAP95: (group enriched, 1.7 nTPM)
- CFAP97D2: (immune cell enriched, 4.0 nTPM)
- CLEC2D: (group enriched, 223.9 nTPM)
- COL6A2 (collagen type VI alpha 2 chain): (group enriched, 1.2 nTPM)
- CPA5: (group enriched, 42.6 nTPM)
- CPEB1: (immune cell enhanced, 1.0 nTPM)
- CTSW: (group enriched, 638.1 nTPM)
- CYP2J2: (immune cell enhanced, 2.6 nTPM)
- DENND2D: (group enriched, 257.5 nTPM)
- DHRS3: (group enriched, 50.2 nTPM)
- DLL3: (immune cell enhanced, 1.4 nTPM)
- DMTN (dematin actin binding protein): (group enriched, 1.5 nTPM)
- DOCK9: (group enriched, 3.2 nTPM)
- DRC11: (immune cell enhanced, 1.4 nTPM)
- DRC2: (group enriched, 6.2 nTPM)
- DSC1: (group enriched, 2.6 nTPM)
- ECRG4: (immune cell enhanced, 7.2 nTPM)
- EDAR: (group enriched, 3.8 nTPM)
- EFNA1: (group enriched, 5.9 nTPM)
- ELOVL6: (group enriched, 1.0 nTPM)
- ENO2: (group enriched, 8.6 nTPM)
- ENSG00000289723: (group enriched, 13.9 nTPM)
- EOMES: (group enriched, 11.9 nTPM)
- EPHA1: (group enriched, 2.9 nTPM)
- EPHX2: (group enriched, 50.6 nTPM)
- EVA1C: (group enriched, 1.6 nTPM)
- FAM171A1: (group enriched, 2.4 nTPM)
- FAM241B: (group enriched, 5.8 nTPM)
- FBLN2: (immune cell enhanced, 3.7 nTPM)
- FBXO32: (group enriched, 5.4 nTPM)
- FCRL6: (group enriched, 103.2 nTPM)
- FLT3LG: (group enriched, 138.2 nTPM)
- FXYD2: (group enriched, 4.4 nTPM)
- GAL3ST4: (group enriched, 4.6 nTPM)
- GATA3: (group enriched, 23.7 nTPM)
- GLB1L3: (group enriched, 1.9 nTPM)
- GPC3: (immune cell enhanced, 1.2 nTPM)
- GPR141: (group enriched, 2.9 nTPM)
- GRAMD2B: (group enriched, 1.8 nTPM)
- GRAP2 (GRB2 related adaptor protein 2): (group enriched, 58.4 nTPM)
- GZMA: (group enriched, 495.6 nTPM)
- GZMH: (group enriched, 1217.5 nTPM)
- HKDC1: (group enriched, 2.3 nTPM)
- IFITM1: (group enriched, 3007.1 nTPM)
- IFNG: (group enriched, 3.7 nTPM)
- IFNL1: (group enriched, 1.4 nTPM)
- IGHV3-74: (immune cell enhanced, 1.2 nTPM)
- IL23A: (group enriched, 17.7 nTPM)
- IL7R: (group enriched, 125.1 nTPM)
- ITK: (group enriched, 63.5 nTPM)
- ITM2A: (group enriched, 101.8 nTPM)
- JAKMIP1 (janus kinase and microtubule interacting protein 1): (group enriched, 9.9 nTPM)
- JAKMIP2: (group enriched, 4.6 nTPM)
- KCNA3: (group enriched, 4.6 nTPM)
- KIF21A: (group enriched, 4.8 nTPM)
- KLRC4: (group enriched, 6.8 nTPM)
- KLRD1 (killer cell lectin like receptor D1): (group enriched, 219.5 nTPM)
- KLRK1: (group enriched, 258.6 nTPM)
- KRT73: (group enriched, 3.1 nTPM)
- KRTCAP3: (group enriched, 2.7 nTPM)
- LAIR2: (group enriched, 13.3 nTPM)
- LAT: (group enriched, 267.4 nTPM)
- LBH: (group enriched, 125.0 nTPM)
- LCK: (group enriched, 1132.2 nTPM)
- LGR6: (group enriched, 4.8 nTPM)
- LIME1: (group enriched, 320.3 nTPM)
- LOC728743: (group enriched, 4.1 nTPM)
- LRRN3: (group enriched, 31.0 nTPM)
- LY9: (group enriched, 112.6 nTPM)
- MAL (mal, T cell differentiation protein (MAL blood group)): (group enriched, 138.5 nTPM)
- MEST: (immune cell enhanced, 24.2 nTPM)
- MKRN3: (immune cell enhanced, 2.3 nTPM)
- MMP28: (group enriched, 3.8 nTPM)
- MT1F: (group enriched, 85.8 nTPM)
- MT3: (immune cell enriched, 5.0 nTPM)
- MTUS1: (immune cell enhanced, 1.4 nTPM)
- MXRA8: (immune cell enriched, 6.4 nTPM)
- MYO6: (group enriched, 3.0 nTPM)
- N4BP3: (group enriched, 1.2 nTPM)
- NELL2: (immune cell enhanced, 111.4 nTPM)
- NKG7: (group enriched, 3123.7 nTPM)
- NMT2 (N-myristoyltransferase 2): (group enriched, 14.5 nTPM)
- NMUR1: (group enriched, 5.1 nTPM)
- NOG (noggin): (group enriched, 35.0 nTPM)
- NRCAM: (immune cell enriched, 2.1 nTPM)
- NSG1: (group enriched, 26.4 nTPM)
- NT5E: (immune cell enhanced, 30.8 nTPM)
- OSBPL5: (group enriched, 3.4 nTPM)
- P3H4: (group enriched, 3.9 nTPM)
- PBX4: (group enriched, 1.0 nTPM)
- PCSK1N: (group enriched, 6.4 nTPM)
- PCSK5: (immune cell enhanced, 4.9 nTPM)
- PDGFD: (group enriched, 6.0 nTPM)
- PHGDH: (immune cell enhanced, 25.3 nTPM)
- PLCG1: (group enriched, 4.3 nTPM)
- PLLP: (group enriched, 5.7 nTPM)
- PODN: (group enriched, 1.6 nTPM)
- PPP2R2B: (group enriched, 3.8 nTPM)
- PPT2: (immune cell enhanced, 1.0 nTPM)
- PRDM1: (group enriched, 11.2 nTPM)
- PRF1: (group enriched, 313.2 nTPM)
- PRKCH: (group enriched, 104.9 nTPM)
- PRKCQ (protein kinase C theta): (group enriched, 17.9 nTPM)
- PTGDR: (group enriched, 22.6 nTPM)
- PTPN4: (group enriched, 19.2 nTPM)
- PVRIG: (group enriched, 212.0 nTPM)
- PYHIN1 (pyrin and HIN domain family member 1): (group enriched, 45.2 nTPM)
- RAI2: (immune cell enhanced, 1.8 nTPM)
- RALGDS: (group enriched, 9.1 nTPM)
- RASGRF2: (group enriched, 3.0 nTPM)
- RCAN2: (group enriched, 1.5 nTPM)
- REG4: (immune cell enriched, 24.7 nTPM)
- RGS9: (group enriched, 3.2 nTPM)
- RLN2: (group enriched, 3.0 nTPM)
- S1PR5: (group enriched, 109.2 nTPM)
- SALL2: (immune cell enhanced, 1.1 nTPM)
- SCML4: (group enriched, 59.6 nTPM)
- SEC14L2: (immune cell enhanced, 2.7 nTPM)
- SERPINE2: (group enriched, 6.9 nTPM)
- SFRP5: (immune cell enriched, 3.6 nTPM)
- SH2D1A: (group enriched, 86.7 nTPM)
- SIT1: (group enriched, 170.2 nTPM)
- SLA2: (group enriched, 30.5 nTPM)
- SLC25A42: (group enriched, 1.5 nTPM)
- SLFN5: (group enriched, 31.3 nTPM)
- SNPH: (immune cell enhanced, 1.0 nTPM)
- SPEF2: (group enriched, 2.6 nTPM)
- SPOCK2: (group enriched, 39.9 nTPM)
- TAFA1: (group enriched, 5.4 nTPM)
- TCF7: (group enriched, 61.9 nTPM)
- TGFBR3: (group enriched, 12.8 nTPM)
- THEMIS (thymocyte selection associated): (group enriched, 57.0 nTPM)
- TIMD4: (group enriched, 1.6 nTPM)
- TJP3: (group enriched, 1.2 nTPM)
- TM4SF19: (group enriched, 4.9 nTPM)
- TRAC (T cell receptor alpha constant): (group enriched, 2394.9 nTPM)
- TRAJ10: (group enriched, 426.5 nTPM)
- TRAJ13: (group enriched, 48.1 nTPM)
- TRAJ14: (group enriched, 3.9 nTPM)
- TRAJ16: (group enriched, 37.6 nTPM)
- TRAJ18: (group enriched, 82.8 nTPM)
- TRAJ20: (group enriched, 140.6 nTPM)
- TRAJ24: (group enriched, 60.6 nTPM)
- TRAJ25: (group enriched, 2.0 nTPM)
- TRAJ26: (group enriched, 95.1 nTPM)
- TRAJ27: (group enriched, 88.1 nTPM)
- TRAJ29: (group enriched, 79.0 nTPM)
- TRAJ3 (T cell receptor alpha joining 3): (group enriched, 294.6 nTPM)
- TRAJ30: (group enriched, 115.3 nTPM)
- TRAJ31: (group enriched, 84.5 nTPM)
- TRAJ32: (group enriched, 133.4 nTPM)
- TRAJ34: (group enriched, 93.5 nTPM)
- TRAJ35: (group enriched, 47.5 nTPM)
- TRAJ36: (group enriched, 46.4 nTPM)
- TRAJ37: (group enriched, 79.7 nTPM)
- TRAJ4 (T cell receptor alpha joining 4): (group enriched, 107.4 nTPM)
- TRAJ40 (T cell receptor alpha joining 40): (group enriched, 86.5 nTPM)
- TRAJ41: (group enriched, 305.5 nTPM)
- TRAJ42 (T cell receptor alpha joining 42): (group enriched, 91.3 nTPM)
- TRAJ43: (group enriched, 235.0 nTPM)
- TRAJ44: (group enriched, 81.1 nTPM)
- TRAJ45: (group enriched, 139.0 nTPM)
- TRAJ47: (group enriched, 50.7 nTPM)
- TRAJ48: (group enriched, 78.4 nTPM)
- TRAJ49: (group enriched, 146.8 nTPM)
- TRAJ5: (group enriched, 113.5 nTPM)
- TRAJ53: (group enriched, 39.0 nTPM)
- TRAJ54: (group enriched, 82.5 nTPM)
- TRAJ56: (group enriched, 20.5 nTPM)
- TRAJ57: (group enriched, 45.0 nTPM)
- TRAJ58: (group enriched, 20.7 nTPM)
- TRAJ59: (immune cell enhanced, 5.3 nTPM)
- TRAJ6: (group enriched, 76.5 nTPM)
- TRAJ61: (group enriched, 4.1 nTPM)
- TRAJ7: (group enriched, 31.2 nTPM)
- TRAJ9: (group enriched, 188.3 nTPM)
- TRAV1-1: (group enriched, 25.8 nTPM)
- TRAV10: (group enriched, 25.1 nTPM)
- TRAV12-1: (group enriched, 252.7 nTPM)
- TRAV12-2: (group enriched, 65.5 nTPM)
- TRAV13-2: (group enriched, 114.5 nTPM)
- TRAV14DV4: (group enriched, 122.8 nTPM)
- TRAV17: (group enriched, 53.4 nTPM)
- TRAV18: (group enriched, 7.9 nTPM)
- TRAV19 (T cell receptor alpha variable 19): (group enriched, 24.6 nTPM)
- TRAV20: (group enriched, 98.3 nTPM)
- TRAV21: (group enriched, 205.5 nTPM)
- TRAV24: (group enriched, 66.8 nTPM)
- TRAV25: (group enriched, 22.6 nTPM)
- TRAV26-2: (group enriched, 36.9 nTPM)
- TRAV27: (group enriched, 59.3 nTPM)
- TRAV29DV5: (group enriched, 66.6 nTPM)
- TRAV3: (group enriched, 48.0 nTPM)
- TRAV30: (group enriched, 22.9 nTPM)
- TRAV34: (group enriched, 5.0 nTPM)
- TRAV36DV7: (group enriched, 23.1 nTPM)
- TRAV38-1: (group enriched, 29.4 nTPM)
- TRAV38-2DV8: (group enriched, 96.9 nTPM)
- TRAV39: (group enriched, 23.7 nTPM)
- TRAV4: (group enriched, 81.3 nTPM)
- TRAV40: (group enriched, 4.4 nTPM)
- TRAV5: (group enriched, 74.3 nTPM)
- TRAV6: (group enriched, 16.3 nTPM)
- TRAV8-1: (group enriched, 16.4 nTPM)
- TRAV8-2: (group enriched, 80.4 nTPM)
- TRAV8-4: (group enriched, 74.8 nTPM)
- TRAV8-6 (T cell receptor alpha variable 8-6): (group enriched, 38.8 nTPM)
- TRBJ1-2: (group enriched, 297.3 nTPM)
- TRBJ1-5: (group enriched, 499.7 nTPM)
- TRBJ2-2: (group enriched, 325.2 nTPM)
- TRBJ2-2P: (group enriched, 583.7 nTPM)
- TRBJ2-3: (group enriched, 1034.7 nTPM)
- TRBJ2-7: (group enriched, 2837.5 nTPM)
- TRBV10-1: (group enriched, 2.6 nTPM)
- TRBV10-2: (group enriched, 9.2 nTPM)
- TRBV11-1: (group enriched, 11.8 nTPM)
- TRBV11-3 (T cell receptor beta variable 11-3): (group enriched, 5.9 nTPM)
- TRBV12-3: (group enriched, 24.0 nTPM)
- TRBV12-4 (T cell receptor beta variable 12-4): (group enriched, 33.8 nTPM)
- TRBV12-5: (group enriched, 8.7 nTPM)
- TRBV13: (group enriched, 21.1 nTPM)
- TRBV14: (group enriched, 19.6 nTPM)
- TRBV15: (group enriched, 12.4 nTPM)
- TRBV19: (group enriched, 53.8 nTPM)
- TRBV2: (group enriched, 44.7 nTPM)
- TRBV20OR9-2: (group enriched, 6.8 nTPM)
- TRBV24-1: (immune cell enhanced, 26.8 nTPM)
- TRBV25-1: (group enriched, 12.2 nTPM)
- TRBV27: (group enriched, 76.0 nTPM)
- TRBV29-1: (group enriched, 111.1 nTPM)
- TRBV3-1: (group enriched, 117.7 nTPM)
- TRBV5-5 (T cell receptor beta variable 5-5): (group enriched, 29.1 nTPM)
- TRBV5-6: (group enriched, 45.4 nTPM)
- TRBV6-5: (immune cell enhanced, 134.3 nTPM)
- TRBV7-6: (group enriched, 37.3 nTPM)
- TRBV7-7 (T cell receptor beta variable 7-7): (group enriched, 3.4 nTPM)
- TRBV7-9: (group enriched, 73.7 nTPM)
- TRBV9: (group enriched, 13.2 nTPM)
- TRGJ1: (group enriched, 172.1 nTPM)
- TRGJ2: (group enriched, 172.1 nTPM)
- TRGV8: (group enriched, 17.3 nTPM)
- TTC16 (tetratricopeptide repeat domain 16): (immune cell enhanced, 1.5 nTPM)
- UBASH3A: (group enriched, 24.1 nTPM)
- VIT: (immune cell enhanced, 1.3 nTPM)
- WNT1: (group enriched, 2.1 nTPM)
- XKRX: (group enriched, 1.2 nTPM)
- XPNPEP2: (group enriched, 2.0 nTPM)
- ZAP70: (group enriched, 80.2 nTPM)
- ZCCHC12: (immune cell enriched, 1.2 nTPM)
- ZNF365: (group enriched, 2.7 nTPM)

Gene class: Elevated expression in naive CD8 T-cell (blood cell)
